Gene set: MP:0011750 abnormal seminiferous tubule epithelium morphology
Species: Mus musculus
Database: Enrichr library MGI Mammalian Phenotype 2017
Set type: genes associated with a phenotype

Genes (29):
Xpa Pafah1b2 Epb41l2 Rbp1 Strbp Fshr Sox8 Bglap Bmp8b Ahr Map7 Katnal1 Egr4 Dnmt3l SIAH1 Sirt1 Hmga1 Kcnj6 Brip1 Nr0b1 Tex19.1 Clpp Spata6 Cyp19a1 Elmo1
Esr1 Lgr4 Rnf8 Tsc22d3
